Gene list: IRAK4
Species: Homo sapiens
Database: Harmonizome dataset PhosphoSitePlus Substrates of Kinases
Description: interleukin-1 receptor-associated kinase 4. This gene encodes a kinase that activates NF-kappaB in both the Toll-like receptor (TLR) and T-cell receptor (TCR) signaling pathways. The protein is essential for most innate immune responses. Mutations in this gene result in IRAK4 deficiency and recurrent invasive pneumococcal disease. Multiple transcript variants encoding different isoforms have been found for this gene. [provided by RefSeq, Aug 2011] (NCBI Entrez Gene Database, 51135)
Link: http://www.ncbi.nlm.nih.gov/gene/51135
Set type: kinase
Association: substrate-kinase associations from low-throughput or high-throughput phosphoproteomics data
Measurement: association by data aggregation

Genes (4):
- NCF1 (neutrophil cytosolic factor 1)
- IRAK4 (interleukin 1 receptor associated kinase 4)
- PELI1 (pellino E3 ubiquitin protein ligase 1)
- IRAK1 (interleukin 1 receptor associated kinase 1)
